# Medullary thyroid carcinoma

Organism: Homo sapiens
Source: miEAA, MNDR precursor

microRNAs (15):
- hsa-mir-10a
- hsa-mir-124-1
- hsa-mir-127
- hsa-mir-129-1
- hsa-mir-137
- hsa-mir-144
- hsa-mir-154
- hsa-mir-182
- hsa-mir-183
- hsa-mir-21
- hsa-mir-224
- hsa-mir-34a
- hsa-mir-370
- hsa-mir-375
- hsa-mir-9-1
